mmu-miR-376c
Mus musculus, Enrichr library TargetScan microRNA 2017

Set type: predicted targets of a microRNA
Resource: http://www.targetscan.org/

Genes (1972):
2900026A02Rik, 6430548M08Rik, A1cf, Aak1, Abca1, Abca3, Abcb11, Abcc10, Abcc4, Abcd2, Abce1, Abcf2, Abhd13, Abhd15, Abhd16a, Abhd2, Abi1, Ablim1, Ablim3, Acaca, Acad8, Acadsb, Acap2, Acbd5, Ackr4,
Acly, Acsl1, Acsl4, Acss3, Acvr1c, Acvr2b, Adam17, Adam19, Adam22, Adam28, Adamts19, Adamts5, Adamts6, Adamtsl1, Adarb1, Adcy9, Adgrf5, Adgrl3, Adipor1, Adra2a, Adra2b, Adss1, Afdn, Afg2a, Aggf1,
Ago3, Agpat2, Agpat5, Agps, Ahcyl1, Ahcyl2, Ahr, Aif1l, Ak2, Ak4, Akap5, Akap6, Akap7, Akap8, Aknad1, AKR1C2, Aktip, Alcam, Alg6, Alg9, Alkal2, Alms1, Alpk3, Ammecr1l, Amotl1,
Amotl2, Ampd3, Anapc2, Ank2, Ankrd13c, Ankrd17, Ankrd34b, Ankrd44, Ankrd52, Anln, Ano3, Antxr2, Ap1g1, Ap1s2, Ap3m1, Ap4e1, Aph1b, Apln, Aplnr, Arap3, Arb2a, Arfgap3, Arfgef1, Arfgef2, Arfip2,
Arg2, Arhgap20, Arhgap21, Arhgap22, Arhgap35, Arhgap42, Arhgap44, Arhgap5, Arhgap6, Arhgef17, Arhgef33, Arhgef6, Arhgef9, Arid2, Arid4a, Arid5b, Arl2bp, Arl5a, Arl5b, Arl6ip6, Armc1, Armcx2, Armcx3, Arnt, Arnt2,
Arpp19, Arrdc3, Arrdc4, Arx, Asap2, Asb1, Ascl4, Bnc1, Aspa, Asph, Asxl2, Atad2, Atf7, Atg9a, Atm, Atosa, Atp11c, Atp12a, Atp13a3, Atp2b2, Atp2b3, Atp2b4, Atp6v1d, Atp6v1g2, Atp8b4,
Atrn, Atrnl1, Atrx, Atxn1, Atxn1l, Atxn2l, Atxn3, Aurkc, AW554918, Azin1, B3galt2, B3glct, B3gnt2, B3gnt9, B4galt1, B4galt6, Bace1, Bach1, Bag5, Bahcc1, Baiap2l1, Banf1, Baz2b, Bbs1, Bbs7,
Bcap29, Bcas2, Bcat1, Bcl11a, Bcl11b, Bdnf, Bend2, Bend3, Bet1, Bet1l, Bex4, Bhlhb9, Bhlhe22, Bhlhe40, Bhmt2, Bloc1s4, Bltp3a, Bmp3, Bmp8a, Bmp8b, Bmpr1a, Bmpr1b, Bmpr2, Bmx, Bora,
Bptf, Brcc3, Brd4, Brwd1, Bsn, Btbd19, Btbd7, Btla, Btn1a1, Bub3, Bzw2, C10ORF10, C10ORF105, C11ORF58, C11ORF87, C12ORF75, C14ORF177, C16ORF82, C16ORF92, C18ORF63, C1ORF116, C1ORF162, C1ORF198, C1ORF74, C1qtnf7,
C1rl, C20ORF202, C22ORF24, C2cd2, C2ORF68, C2ORF69, C3ORF14, C3ORF70, C5ORF22, C5ORF56, C5ORF63, C6ORF120, C7ORF57, C7ORF73, C8ORF44-SGK3, C9ORF163, C9ORF40, C9ORF57, C9ORF78, Ca12, Cables1, Cabp5, Cacna1b, Cacna1e, Cacna1g,
Cacna2d1, Cacna2d2, Cacnb1, Cacnb2, Cacnb4, Cacng2, Cadps2, Calb1, Calcrl, Cald1, Caln1, Camk2a, Camk2d, Canx, Cap2, Capn12, Capn7, Capza2, Ca3, Casd1, Casp8ap2, Castor1, Casz1, Cav1, Cbx2,
Cbx3, Cbx4, Cc2d1b, Ccbe1, Ccdc178, Ccdc18, Ccdc27, Ccdc34, Ccdc43, Ccdc50, Ccdc68, Ccdc82, Ccdc85c, Ccdc93, Ccl20, Ccn2, Ccn5, Ccnd1, Ccnd2, Ccnjl, Cd109, Cd151, Cd200, Cd200r1, Cd34,
Cd5, Cd53, Cd59a, Cd69, Cd80, Cdc25c, Cdc27, Cdc50a, Cdc73, Cdh11, Cdh18, Cdh6, Cdk12, Cdk14, Cdk6, Cds2, Cdv3, Ceacam1, Celf2, Celf6, Cep135, Cep19, Cep55, Cep57, Cep70,
Cers6, Cfap57, Cfap69, Cfap97, Ch25h, Chd7, Chd8, Chic1, Chic2, Chkb, Chl1, Chmp4c, Chodl, Chrdl1, Chrna4, Chst11, Chst4, Chsy1, Churc1, CHURC1-FNTB, Cisd2, Cisd3, Cish, Clasp2, Clcn4,
Cldn1, Cldn12, Cldn2, Cldn8, Cln5, Clns1a, Clspn, Cltc, Clvs1, Clybl, Cmpk1, Cmpk2, Cmtm4, Cmtm6, Cnep1r1, Cnih1, Cnih2, Cnksr2, Cnot1, Cnot4, Cnot6l, Cnr1, Cnst, Cntn3, Cntn4,
CNTNAP5, Coa5, Coch, Col12a1, Col19a1, Col4a3, Col4a6, Col5a2, Colgalt2, Copa, Cops7a, Corin, Cox15, Cpeb3, Cpeb4, Cplx2, Cpne3, Cpox, Cpsf2, Cpsf7, Cpt1a, Cpxm2, Crbn, Creb1, Creb3l1,
Creb3l2, Creb5, Crebbp, Crebl2, Crebrf, Crebzf, Crem, Crh, Crispld2, Crnkl1, Crppa, Crtap, Csgalnact1, Csn2, Csnk1d, Csrnp1, Csrnp3, Ctdspl2, Ctla4, Ctr9, Ctsc, Ctsh, Ctxn2, Cul4a, Cul4b,
Cux1, Cwf19l1, Cwf19l2, Cxcl12, Cxcl14, Cxcl5, Cxcr6, Cyb5d1, Cybrd1, Cyfip2, Cyp19a1, Ahrr, Cyp1b1, CYP2C9, Cyp7a1, Cyp8b1, Cytip, Cyth3, Dach2, Dapk1, Dbt, Dbx2, Dcaf10, Dcaf11, Dcaf12l1,
Dcaf17, Dcaf7, Dchs2, Dclre1a, Dcn, Dcun1d5, Dcx, Ddb1, Ddr1, Ddx25, Ddx3y, Ddx60, Dennd1b, Dennd4a, Dennd4c, Det1, Dgkb, Dgke, Dgkg, Dhrs11, Dhx30, Dhx8, Diaph1, Dio2, Dip2a,
Dipk1a, Disc1, Dkk2, Dlg5, Dlgap1, Dll1, Dlx1, Dmbx1, Dmp1, Dmrt2, Dnaja2, Dnajb7, Dnajc10, Dnajc11, Dnajc12, Dnajc16, Dnajc5, Dnajc6, Dnm1l, Dnm3, Dock4, Dok6, Dpp10, Dpp8, Dpt,
Dpy19l3, Dpy19l4, Drp2, Dsc2, Dscc1, Dsg2, Dsp, Dtna, Dtx3l, Dtx4, Dusp18, Dusp19, Dync1li2, Dyrk1a, Dyrk2, Dzip1, E2f5, Ears2, Ect2, Eda, Edem1, Edem3, Edn1, Eea1, Eef2k,
Eeig2, Eepd1, Efr3a, Efr3b, Egfr, Egr3, Ehd3, Ehf, Ehhadh, Eif1ax, Eif2a, Eif2ak1, Eif4e, Eif4ebp1, Eif5a2, Elavl1, Elavl3, Elf4, Elk4, Elmo1, Elmod1, Elmod2, Eloa, Elovl2, Elovl4,
Emc4, Eml6, En2, Endod1, Enpp1, Enpp6, Entpd7, Epb41l2, Epg5, Epha10, Epha5, Epha8, Epm2a, Erc1, Ereg, Ero1b, Erp44, Errfi1, Esf1, Espnl, Esrrg, Esyt2, Esyt3, Eva1a, Evi2a,
Extl3, Eya4, F13a1, Fa2h, Fabp3, Fam114a1, Fam117b, Fam120c, Fam167a, Fam170b, Fam174a, Fam184a, Fam20a, Fam217b, Fam234b, Fam3b, Fam43a, Fam43b, Fam53b, Fam78a, Fam81a, Fam90a1b, Fas, Fastkd2, Fat3,
Faxc, Fbn2, Fbxl18, Fbxl2, Fbxo28, Fbxo30, Fbxo32, Fbxo33, FCGR3B, Fcgr4, Fermt3, Ffar4, Fgb, Fgd4, Fgd6, Fgf12, Fgf5, Fgfbp3, Fgfr3, fh, Fign, Fkbp1b, Fkbp3, Fkbp5, Fkbp7,
Fli1, Flna, Flrt2, Flt1, Flt3, Flvcr1, Fnbp1l, Fnbp4, Fndc3a, Fndc3b, Fntb, Foxa2, Foxe1, Foxl1, Foxn3, Foxp1, Foxp2, Fpgt, Frem1, Frem2, Frem3, Frmd6, Fry, Fsd1l, Fshb,
Fundc2, Fut4, Fxr1, Fyb2, Fzd1, Fzd3, Fzd5, G2e3, G3bp2, G6pc1, G6pc2, Gabbr1, Gabra1, Gabra2, Gabra4, Gabrg1, Gabrg2, Gabrp, Gad1, GAGE1, Galnt13, Galnt3, Galntl5, Galr1, Garin1a,
Gas7, Gatc, Gca, Gcc1, Gcdh, Gclc, Gclm, Gcnt2, Gcnt4, Gcsam, Gem, Gfra1, Gid4, Gja1, Gjc1, Gk, Glcci1, Glg1, Gli1, Glis3, Glo1, Glra2, Glrb, Glud1, Glyatl3,
Gnai1, Gnai3, Gnb4, Gng12, Gngt2, Gnrhr, Golga7b, Gorab, Gpd2, Gpm6a, Gpm6b, Gpr155, Gpr180, Gpr26, Gpr65, Gprasp1, Gpsm2, Gramd1b, Gramd4, Grap, Grb2, Grem1, Grem2, Grhl2, Gria4,
Grik3, Grin2a, Grip1, Gripap1, Grk3, Grk6, Grm1, Grm5, Gsk3b, Gstcd, Gtf2h5, Gtf2ird2, GTF2IRD2B, Ngb, Gucy1a1, Gucy2c, Gulp1, Gxylt1, Gzf1, Hace1, Hadh, Hars2, Hat1, Hbegf, Hccs,
Hcn4, Hdac7, Hdlbp, Heatr6, Heca, Hectd2, Hecw2, Heph, Herc3, Hexa, Hey2, Hhat, Hif1a, Hipk1, Hipk2, Hivep2, Hmgxb4, Hnf4g, Hnmt, Hnrnpa2b1, Hnrnpdl, Cpd, Hoxa1, Hoxa2, Hoxa3,
Hoxb6, Hoxb7, Hoxd1, Hoxd9, Hpgd, Hs2st1, Hsbp1, Hsdl1, Hspa13, Hspa4l, Htr7, Htra1, Hunk, Hycc2, Hypk, Iars1, Ica1l, Icos, Ids, Iffo2, Ifi44l, Ifit2, Ifna1, Ifnlr1, Igbp1,
Igdcc4, Igf1, Igf1r, Igf2, Igf2bp1, Igsf3, Ikbkb, Ikzf1, Il13ra1, Il1a, Il1rap, Il1rn, Il2, Il24, Il2ra, Il34, Il6st, Ildr2, Impa1, Impact, Ina, Ing1, Ing3, Inhba, Inhbc,
Insm1, Insyn2a, Ints11, Ipcef1, Ipo7, Iqch, Iqsec2, Irf2bp1, Irf6, Irgq, Irs1, Isoc1, Isy1, Itga1, Itgb8, Itk, Itpk1, Itprid1, Itprid2, Itpripl2, Iyd, Jade1, Jade2, Jam3, Jcad,
Jmjd1c, Jmy, Jrk, Kansl1l, Kat2b, Katnbl1, Kbtbd2, Kcna1, Kcna4, Kcna7, Kcnc4, Kcne1, Kcne3, Kcnj12, Kcnj13, Kcnj3, Kcnk6, Kcnmb2, Kcnq3, Kcns1, Kctd15, Kctd16, Kctd9, Kdelr2, Kdm5b,
Kdm6a, Kdm7a, Kdsr, KIAA0040, KIAA1324, Kif11, Kif1b, Kif20a, Kif21b, Kif26a, Kif27, Kif3a, Kif3c, Kif5c, Kif6, Kin, Klf12, Klf13, Klhdc1, Klhl2, Klhl28, Klhl29, Klhl7, Klk5, Kmt5b,
Kng1, Knop1, Knstrn, Kpna2, Kpna3, Kpnb1, Kras, Krt222, KRT3, Krt4, Krt73, Krtap26-1, Krtap4-6, Krtap5-2, Ksr2, Ky, Lamc2, Lamp3, Lamtor3, Lancl3, Larp1b, Larp4b, Lats2, Lca5, Lcor,
Lcorl, Lct, Ldlrad4, Lemd2, Lemd3, Lep, Leprot, Lgals8, Lgi3, Lhcgr, Limd1, Lims1, Lims2, Litaf, Lmbr1, Lmln, Lmo4, Lmtk2, Lnpep, Lnpk, Lonrf1, Lpcat1, Lpl, Lpp, Lrat,
Lrch4, Lrp10, Lrp8, Lrpprc, Lrrc58, Lrrc8b, Lrrc8e, Lrriq3, Lrrk2, Lrrtm2, Lrrtm3, Lrrtm4, Lsamp, Lsm12, Lsm14a, Lum, Lurap1l, Luzp2, Ly9, Lypd3, Lypd6, Lypla1, Lyrm2, Lyset, Lysmd1,
Lyve1, Mab21l1, Mafg, Magi3, Mal2, Mamdc2, Man1a2, Manea, Map1b, Map2, Map2k1, Map3k1, Map3k2, Map3k21, Map3k8, Map4k3, Map7, Map9, Mapk10, Mapk9, Ebf3, Mars1, Matn2, Mau2, Mbd2,
Mbnl2, Mboat1, Mcc, Mcf2, Mcm9, Mcmdc2, Mctp2, Mcts1, Mdm4, Meak7, Med13l, Med23, Med6, Mef2a, Mef2c, Megf11, Meis2, Mettl16, Mfap3, Mfap3l, Mfsd2a, Mga, Mgarp, Mgat4a, Micu2,
Micu3, Mief1, Mims1, Mitf, Mlec, Mlh3, Mllt1, Mllt3, Mllt6, Mlxip, Mmaa, Mme, Mmp16, Mnx1, Morc1, Mospd1, Mospd2, Mppe1, Mr1, Mras, Mro, Mrps14, Mrps25, Msantd4, Msl3,
Msrb3, Msto1, Msx1, Mt3, Mtf2, Mtmr12, Mtmr3, Mtmr4, Mtpn, Mtrf1l, Mtus2, Mucl3, Mvb12b, Mycbp, Mycl, Myf6, Myo5b, Myocd, Myorg, Myoz3, Myrf, Myt1l, N4bp2, N4bp3, Naa30,
Naa38, Naaladl2, Nacc2, Nadk, Naip1, Nanos1, Nanos2, Nanp, Nap1l5, Napepld, Nat10, Nav2, Nav3, Nbr1, Ncam1, Ncapg, Ncaph, Nccrp1, Nckipsd, Ncoa1, Ncs1, Ndfip1, Ndp, Ndufa6, Nebl,
Neil2, Nek4, Nek7, Neo1, Neto1, Neurl1b, Neurod4, Neurod6, Nexmif, Nf2, Nfat5, Nfe2l3, Nfib, Nfrkb, Nhlrc3, Nhs, Nipa1, Nkain2, Nkx3-1, Nlrp2, Nme4, Nmnat3, Nnt, Nob1, Notch2,
NOTCH2NL, Nova2, Cnp, Npy2r, Npy5r, Nr1d2, Nr2c2, Nr2f2, Nr3c1, Nr4a2, Nrep, Nrk, Nsd1, Nsd2, Nsmce3, NT5C1B-RDH14, Nt5c2, Nt5dc3, Ntrk2, Nucks1, Nuf2, Nus1, Nyap2, Oas3, Odf2l,
Ogfod1, Ola1, Olfml2a, Onecut2, Oosp2, Opcml, Oprk1, Or51e1, Orc6, Osbpl3, Otud4, Ovgp1, Oxct1, P3h1, Pabir1, Pabpc1l2a, Pabpc1l2b, Pabpc5, Pafah1b1, Pah, Paip2b, Pak5, Pakap, Pag1, Pappa, Pappa2,
Pard3b, Parm1, Parp1, Parpbp, Parva, Pax4, Pax6, Pax8, Pcbp2, Pccb, Pcdh11x, PCDH11Y, Pcdh15, Pcdh17, Pcgf3, Pcgf5, Pclo, Pcsk1, Pcsk2, Pcsk5, Pcsk6, Pctp, Pcyt1b, Pdcd6ip, Pde11a,
Pde5a, Pde8b, Pdgfa, Pdgfd, Pdgfra, Pdk2, Pdlim3, Pdlim5, Pds5a, Pds5b, Pdzk1, Pea15a, Peak1, Pear1, Peg3, Pex11b, Pex2, Pfdn4, Pfkfb2, Pgam1, Pgr, Phactr2, Phactr4, Phc3, Phf20,
Phf6, Phip, Phlda1, Phldb1, Phtf2, Phyhip, Pi15, Piga, Pigq, Pik3ap1, Pik3c2b, Pik3r1, Pikfyve, Pin4, Pip4p2, Pitpnm3, Pitx2, Pkhd1, Pkia, Pkib, Pak1, Pkp1, Pla2g5, Pla2r1, Plaat5,
Plag1, Plagl1, Plcb4, Plek, Plekha1, Plekha8, Plekhb1, Plekhh1, Plod2, Plpp1, Plpp3, Pls3, Ccn3, Plxnc1, Pogk, Pogz, Pola1, Polb, Polr3a, Pomt2, Pou4f1, Ppara, Ppargc1a, Ppargc1b, Ppil1,
Ppil6, Ppm1k, Ppp1cb, Ppp1r12a, Ppp1r17, Ppp1r3b, Ppp1r3d, Ppp1r9a, Ppp2ca, Ppp2r3a, Ppp2r5a, Ppp2r5c, Ppp6c, Ppp6r2, Ppp6r3, Pprc1, Prdm10, Mbp, Prickle1, Prickle2, Prkacb, Prkar2b, Prkce, Prkci, Pkd1,
Prkra, Prlr, Prmt2, Prok2, Prpf18, Prpf38a, Prps1, Prps2, Prr12, Prr16, Prr5l, Prrc2b, Prrg1, Prrg4, Prss35, Prtg, Psd3, Psip1, Psmd10, Psmd3, Psors1c2, Ptafr, Ptar1, Ptbp1, Ptbp2,
Ptbp3, Ptch1, Pten, Pter, Ptger3, Ptgr1, Ptgs2, Pth2r, Ptp4a1, Ptpdc1, Ptpn5, Ptpn9, Ptprb, Ptprc, Ptprd, Ptprg, Purb, Pus10, Pus7l, Pusl1, Pwwp3b, Pxt1, Tns1, Qki, Rab11a,
Rab18, Rab1a, Rab27b, Rab2a, Rab2b, Rab39b, Rab3b, Rab5b, Rabgef1, Rad23a, Rad50, Rad51b, Rag1, Rag2, Ralgapa2, Ranbp10, Ranbp6, Rap1gap2, Rap2b, Rapgef1, Rapgef2, Rapgefl1, Raph1, Rarb, Rasa3,
Rasal2, Rasgrp3, Rasl12, Rassf5, Rassf7, Raver2, Rb1cc1, Rbak, Rbm12, Rbm15b, Rbm18, Rbm26, Rbm44, Rbm47, Rbm8a, Rbms3, Rbpms, Rbsn, Rcc2, Rcn2, Rdh10, Rdh14, Reck, Relch, Rexo4,
Rfc3, Rffl, Rftn2, Rfx3, Rfx6, Rgs4, Rgs5, Rgs6, Rgs9bp, Rhag, Rhbdl3, Rhot1, Rhpn1, Ric3, Rimkla, Rims1, Rims3, Rin2, Riok2, Rlim, Rmnd5a, Rnase1, Rnd1, Rnd2, Rnf13,
Rnf141, Rnf149, Rnf180, Rnf215, Rnf220, Rnf4, Rnf6, Rock1, Rora, Rorb, Rpe, Rragd, Rsph4a, Rtl3, Rtl4, Rubcn, Runx1t1, Runx2, Rybp, S100z, S1pr3, Samsn1, Samtor, Sanbr, Sar1b,
Sash1, Satb1, Satb2, Saxo6, Sbds, Sbno1, Sbno2, Scaf11, Scai, Scamp1, Scaper, Scara5, SCD5, Scel, Scn1a, Scrn1, Scube1, Scube3, Sdad1, Sdc2, Sdc3, Sdcbp2, Sdk1, Sdk2, Sdr42e1,
Sec16a, Sec16b, Sec22a, Sec22c, Sec31a, Sec62, Secisbp2l, Sel1l, Selenoi, Sell, Sema3d, Sema5a, Sema6a, Sema6d, Senp1, Senp5, Sla, Septin10, Septin12, Septin3, Serac1, Serbp1, Serf2, Serinc5, Serpina5,
Serpinb13, Sestd1, Set, Setd1b, Setd2, Setd7, SETD9, Setx, Wbp4, Sf3a3, Sfmbt2, Sfta3, Sgcb, Sgcd, Sgip1, Sgk2, Sgk3, Sgms1, SGO2, Sgpl1, Sgpp1, Sh3bp2, Sh3glb1, Sh3kbp1, Sh3rf2,
Sh3tc2, Shank3, Shc3, She, Shisa6, Shisal1, Shroom4, SI, Siah2, Sidt2, Sim1, Sim2, Sin3a, Skap2, Slain2, Slamf6, Slc10a7, Slc12a6, Slc12a7, Slc12a8, Slc13a1, Slc16a14, Slc16a6, Slc17a5, Slc1a2,
Slc1a3, Slc20a1, Slc22a23, Slc23a1, Slc24a1, Slc24a2, Slc25a14, Slc25a18, Slc25a2, Slc25a27, Slc25a32, Slc25a43, Slc26a2, Slc26a4, Slc27a6, Slc30a7, Slc31a1, Slc33a2, Slc35b4, Slc35e2, SLC35E2B, Slc36a2, Slc37a3, Slc39a12, Slc43a3,
Slc44a1, Slc45a3, Slc4a4, Slc4a7, Slc4a8, Slc5a7, Slc6a14, Slc6a6, Slc7a11, Slc7a2, Slc7a6, Slc9a2, Slco3a1, Slco4a1, Slco4c1, Slitrk4, Smad2, Smad4, Smad5, Smarca1, Smarcd2, Smarce1, Smc1a, Smchd1, Smco3,
Smcr8, Smg1, Smu1, Snai2, Snapin, Sncb, Sned1, SNHG28, Snrnp200, Snrnp48, Snx13, Snx15, Snx18, Snx27, Snx30, Snx7, Sobp, Socs4, Sorbs1, Sorcs1, Sox11, Sox18, Sox6, Sp4, Spart,
Spast, Spats2l, Sphkap, Spin1, Spint2, Spo11, Spock3, Spon1, Spout1, Spry1, Spry3, Sptbn1, Sptlc1, Spty2d1, Srarp, Srek1, Srf, Srgap1, Sri, Srp19, Srp9, Srsf3, Srxn1, Ssmem1, St18,
St6galnac3, St8sia1, St8sia3, Stard4, Stc2, Steap4, Stk24, Stk26, Strbp, Stt3a, Stx17, Stx1b, Stxbp4, Stxbp5, Sub1, Supt6, Surf1, Susd6, Suv39h2, Swsap1, Syap1, Sybu, Sycp3, Syf2, Sync,
Syndig1, Synm, Synpr, Sys1, Syt1, Syt13, Syt16, Sytl2, Sytl5, Tab2, Taf4, Taf4b, Taf5l, Taf8, Tafa1, Tafa2, Tagln, Tatdn2, Tbc1d12, Tbc1d13, Tbc1d22b, Tbc1d2b, Tbc1d4, Tbx5, Tc2n,
Tcf21, Tcf3, Tcf7, TCP10L2, Tdg, Tead1, Telo2, Tenm1, Tent4a, Tent4b, Terf1, Tes, Tesk2, Tfap2a, Tfcp2l1, Tfec, Tfpt, Tgfb2, Tgfbr1, Tgfbr2, Tgfbr3, Thap6, Thbs1, Thsd4, Thsd7a,
Tial1, Tiam1, Ticam2, Tifa, Tigd2, TIGD7, Timm8a1, Timp3, Tjp2, Tktl2, Tlcd2, Tll1, Tll2, Tlr7, Tm9sf3, Tmbim1, Tmcc3, Tmed10, Tmed3, Tmed5, Tmed7, TMED7-TICAM2, Tmem121b, Tmem123, Tmem132b,
Tmem132c, Tmem135, Tmem144, Tmem150c, Tmem154, Tmem164, Tmem167, Tmem168, Tmem170b, Tmem181a, Tmem192, Tmem229a, Tmem237, Tmem243, Tmem245, Tmem248, Tmem25, Tmem255a, TMEM257, Tmem47, Tmem50a, Tmem70, Tmem71, Tmem74, Tmod1,
Tmod2, Tmt1a, Tmtc1, Tmtc2, Tnfrsf4, Tnik, Tnpo1, Tom1l1, Tomm7, Tor1aip2, Tox, Lcp1, Tox4, TP63, TPD52L3, Tpm1, Tpmt, Tpp1, Tpst1, Trappc2, Trat1, Trdmt1, Trem1, Trhde, Trib2, Trim27,
Trim32, Trim36, Trim55, Trim58, Trim66, Trip13, TRL-AAG2-3, Trmt10a, Trmt9b, Trpa1, Trpm7, Trpm8, Tsc22d4, Tsen2, Tshr, Tshz3, Tspan13, Tspan17, Tspan2, Tspyl4, Ttc33, Ttc38, Ttc7, Ttf2, Ttpal,
Tubd1, Twf1, Twsg1, Txlnb, Txlng, U2surp, Uba5, Uba6, Ube2d1, Ube2g1, Ube2j1, Ube2j2, Ube3a, Ubl4b, Ublcp1, Ubn2, Ubqln2, Ubr7, Ubxn10, Ubxn2b, Uck1, Uck2, Uhmk1, Unc5c, Unc5cl,
Unc5d, Upk1b, Usf3, Usp15, Usp2, Usp27x, Usp4, Usp46, Usp47, Usp8, Utrn, Uts2, Uty, Vamp4, Vamp7, Vapb, Vat1, Vezf1, Vgll3, Vgll4, Vipr2, Vkorc1, Vldlr, Vopp1, Vps13a,
Vps13b, Vps13c, Vps13d, Vps26a, Vwa1, Vwa3b, Vwa5a, Wac, Was, Wdfy3, Wdr12, Wdr33, Wdr37, Wdr44, Wdr48, Wdr7, Wdr81, Wdsub1, Wee1, Wiz, Wnt16, Wnt5a, Wtap, Wwc2, Xbp1,
Xkr5, Xkr6, Xkr8, Xkrx, Xpnpep3, Xpo4, Xrn1, Yeats4, Yes1, Ykt6, Yod1, Ythdf1, Ythdf3, Ywhaq, Zbtb1, Zbtb44, Zbtb47, Zc3h6, Zcchc24, Zdhhc15, Zdhhc21, Zdhhc23, Zdhhc8, Zdhhc9, Zfp112,
Zfp146, Zfp148, Zfp24, Zfp260, Zfp277, Zfp367, Zfp451, Zfp473, Zfp512b, Zfp516, Zfp518a, Zfp62, Zfp697, Zfp704, Zfp746, Zfp750, Zfp770, Zfp804a, Zic5, Zkscan1, Zkscan8, Zmat1, Zmat3, Zmiz2, Zmym2,
Zmym3, Zmym4, ZNF197, ZNF233, ZNF236, ZNF248, ZNF25, ZNF275, ZNF362, ZNF558, ZNF572, ZNF644, ZNF780A, ZNF862, Zpld1, Zscan29, Zswim6, Zxda, Zxdb, Zxdc
